negative regulation of mucus secretion (GO:0070256)
Mus musculus, miEAA, GO Annotations indirect mature

microRNAs (1):
mmu-miR-425-5p
